# ANTIMONY POTASSIUM TARTRATE

Organism: Homo sapiens
Source: DSigDB
Evidence: PubChem bioassay activity

Targets (6):
- AR (androgen receptor): Potency 4.3497 uM; AR Potency (uM) 5.26981 uM; Potency 12.363 uM; Ratio Potency (uM) 14.4142 uM
- ESR1 (estrogen receptor 1): Potency 17.4632 uM; Ratio Potency (uM) 18.4979 uM
- HSPB1 (heat shock protein family B (small) member 1): Ratio Potency (uM) 6.69047 uM
- NFE2L2 (NFE2 like bZIP transcription factor 2): Ratio Potency (uM) 1.60372 uM
- NR3C1 (nuclear receptor subfamily 3 group C member 1): Ratio Potency (uM) 12.363 uM
- PPARD (peroxisome proliferator activated receptor delta): Potency 12.363 uM
